# Immune cell, Intestine, Metastatic colorectal cancer

Organism: Homo sapiens
Source: CellMarker 2.0
Tissue: Intestine
Condition: Metastatic colorectal cancer

Marker genes (1):
- CD3: experiment (PMID 32923167)

Cell Ontology: CL:0000738
Papers: Metastasis immune-based scores predict patient survival. Oncoimmunology 2020 (PMID 32923167)
